Organism: Homo sapiens
Source: miEAA, miRWalk GO mature

microRNAs (20):
- hsa-let-7b-5p
- hsa-miR-103a-3p
- hsa-miR-124-3p
- hsa-miR-125b-5p
- hsa-miR-132-3p
- hsa-miR-183-5p
- hsa-miR-199a-5p
- hsa-miR-20a-5p
- hsa-miR-212-3p
- hsa-miR-24-3p
- hsa-miR-26b-5p
- hsa-miR-324-5p
- hsa-miR-326
- hsa-miR-331-3p
- hsa-miR-335-5p
- hsa-miR-338-3p
- hsa-miR-34b-5p
- hsa-miR-34c-5p
- hsa-miR-7-5p
- hsa-miR-92a-3p

microRNA set: GO0005113 patched binding
